Organism: Homo sapiens
Source: DisGeNET, curated associations
Class: Disease or Syndrome

Associated genes (31):
- EDN3 (endothelin 3): score 0.70; CTD; 4 papers
- EDNRB (endothelin receptor type B): score 0.70; CTD; 1 papers
- GDNF (glial cell derived neurotrophic factor): score 0.70; CTD; 2 papers
- RET (ret proto-oncogene): score 0.70; CTD; 2 papers
- NRG1 (neuregulin 1): score 0.50; CTD; 1 papers
- SOX10 (SRY-box transcription factor 10): score 0.50; GENOMICS_ENGLAND; 0 papers
- ZEB2 (zinc finger E-box binding homeobox 2): score 0.50; GENOMICS_ENGLAND; 1 papers
- SEMA3D (semaphorin 3D): score 0.43; ORPHANET; 1 papers
- SEMA3C (semaphorin 3C): score 0.42; ORPHANET; 1 papers
- ECE1 (endothelin converting enzyme 1): score 0.41; CTD; 1 papers
- NKX2-1 (NK2 homeobox 1): score 0.33; GENOMICS_ENGLAND; 1 papers
- NTRK3 (neurotrophic receptor tyrosine kinase 3): score 0.32; GENOMICS_ENGLAND; 1 papers
- FZD3 (frizzled class receptor 3): score 0.32; GENOMICS_ENGLAND; 1 papers
- CAVIN2 (caveolae associated protein 2): score 0.32; CTD; 1 papers
- GAL (galanin and GMAP prepropeptide): score 0.32; GENOMICS_ENGLAND; 1 papers
- MIR206 (microRNA 206): score 0.32; CTD; 1 papers
- BMI1 (BMI1 proto-oncogene, polycomb ring finger): score 0.31; CTD; 1 papers
- CELSR3 (cadherin EGF LAG seven-pass G-type receptor 3): score 0.31; GENOMICS_ENGLAND; 1 papers
- GAP43 (growth associated protein 43): score 0.31; GENOMICS_ENGLAND; 1 papers
- RELN (reelin): score 0.31; GENOMICS_ENGLAND; 1 papers
- ARID1B (AT-rich interaction domain 1B): score 0.31; GENOMICS_ENGLAND; 1 papers
- AFAP1-AS1 (AFAP1 antisense RNA 1): score 0.31; CTD; 1 papers
- WNT3A (Wnt family member 3A): score 0.31; GENOMICS_ENGLAND; 1 papers
- NRSN1 (neurensin 1): score 0.31; GENOMICS_ENGLAND; 1 papers
- MIR128-1 (microRNA 128-1): score 0.31; CTD; 1 papers
- MIR195 (microRNA 195): score 0.31; CTD; 1 papers
- MIR218-1 (microRNA 218-1): score 0.31; CTD; 1 papers
- MIR369 (microRNA 369): score 0.31; GENOMICS_ENGLAND; 1 papers
- MED12 (mediator complex subunit 12): score 0.30; GENOMICS_ENGLAND; 1 papers
- UTP25 (UTP25 small subunit processome component): score 0.30; CTD; 1 papers
- LCT-AS1 (LCT antisense RNA 1): score 0.30; CTD; 1 papers

Disease: Hirschsprung Disease
UMLS: C0019569
